Organism: Homo sapiens
Source: miEAA, NPInter mature

microRNAs (154):
hsa-miR-103a-2-5p, hsa-miR-106b-3p, hsa-miR-1181, hsa-miR-1202, hsa-miR-1227-3p, hsa-miR-1229-3p, hsa-miR-1244, hsa-miR-1248, hsa-miR-1252-5p, hsa-miR-126-3p, hsa-miR-1266-5p, hsa-miR-1270, hsa-miR-1272, hsa-miR-1275, hsa-miR-128-3p, hsa-miR-1288-3p, hsa-miR-1290, hsa-miR-1299, hsa-miR-130a-3p, hsa-miR-130b-3p, hsa-miR-1324, hsa-miR-146a-3p, hsa-miR-149-3p, hsa-miR-152-3p, hsa-miR-1538,
hsa-miR-15b-5p, hsa-miR-16-1-3p, hsa-miR-185-3p, hsa-miR-186-3p, hsa-miR-187-3p, hsa-miR-188-3p, hsa-miR-1908-5p, hsa-miR-192-3p, hsa-miR-195-3p, hsa-miR-196a-3p, hsa-miR-196b-3p, hsa-miR-1972, hsa-miR-199a-3p, hsa-miR-199b-3p, hsa-miR-202-3p, hsa-miR-204-3p, hsa-miR-211-3p, hsa-miR-214-3p, hsa-miR-216a-3p, hsa-miR-218-2-3p, hsa-miR-219a-2-3p, hsa-miR-27a-3p, hsa-miR-27b-3p, hsa-miR-296-3p, hsa-miR-301a-3p,
hsa-miR-301b-3p, hsa-miR-302a-3p, hsa-miR-302b-3p, hsa-miR-302d-3p, hsa-miR-302e, hsa-miR-3065-3p, hsa-miR-3121-3p, hsa-miR-3129-5p, hsa-miR-3133, hsa-miR-3148, hsa-miR-3150a-3p, hsa-miR-3154, hsa-miR-3155a, hsa-miR-3173-3p, hsa-miR-3175, hsa-miR-3177-3p, hsa-miR-3183, hsa-miR-3185, hsa-miR-328-3p, hsa-miR-335-3p, hsa-miR-338-3p, hsa-miR-339-3p, hsa-miR-340-3p, hsa-miR-361-3p, hsa-miR-3666,
hsa-miR-3681-3p, hsa-miR-370-3p, hsa-miR-371a-3p, hsa-miR-372-3p, hsa-miR-373-3p, hsa-miR-374a-3p, hsa-miR-376a-3p, hsa-miR-376b-3p, hsa-miR-378a-3p, hsa-miR-378c, hsa-miR-424-5p, hsa-miR-4254, hsa-miR-4259, hsa-miR-4261, hsa-miR-4267, hsa-miR-4271, hsa-miR-4282, hsa-miR-4295, hsa-miR-4306, hsa-miR-4314, hsa-miR-432-3p, hsa-miR-4458, hsa-miR-4500, hsa-miR-454-3p, hsa-miR-490-3p,
hsa-miR-491-3p, hsa-miR-495-3p, hsa-miR-497-3p, hsa-miR-503-3p, hsa-miR-513a-3p, hsa-miR-513c-5p, hsa-miR-514b-3p, hsa-miR-516b-3p, hsa-miR-518c-3p, hsa-miR-520a-3p, hsa-miR-520a-5p, hsa-miR-520b-3p, hsa-miR-520c-3p, hsa-miR-520d-5p, hsa-miR-520e-3p, hsa-miR-525-3p, hsa-miR-526b-3p, hsa-miR-539-5p, hsa-miR-541-3p, hsa-miR-548b-3p, hsa-miR-548c-3p, hsa-miR-548d-3p, hsa-miR-548h-5p, hsa-miR-548w, hsa-miR-548x-3p,
hsa-miR-564, hsa-miR-570-3p, hsa-miR-572, hsa-miR-573, hsa-miR-577, hsa-miR-578, hsa-miR-579-3p, hsa-miR-590-3p, hsa-miR-601, hsa-miR-615-3p, hsa-miR-616-3p, hsa-miR-620, hsa-miR-648, hsa-miR-651-5p, hsa-miR-654-3p, hsa-miR-659-3p, hsa-miR-663a, hsa-miR-664a-3p, hsa-miR-6866-3p, hsa-miR-7-1-3p, hsa-miR-7-2-3p, hsa-miR-761, hsa-miR-765, hsa-miR-875-3p, hsa-miR-888-3p,
hsa-miR-92a-2-5p, hsa-miR-939-5p, hsa-miR-944, hsa-miR-98-5p

microRNA set: PPP4C
